Organism: Homo sapiens
Source: Enrichr library GWAS Catalog 2025
Set type: genes mapped to variants associated with a trait
Resource: https://www.ebi.ac.uk/gwas

Genes (149):
- ABLIM3 (actin binding LIM protein family member 3)
- AJUBA (ajuba LIM protein)
- ANKRD55 (ankyrin repeat domain 55)
- ARHGAP22 (Rho GTPase activating protein 22)
- ARHGAP32 (Rho GTPase activating protein 32)
- ARHGEF7 (Rho guanine nucleotide exchange factor 7)
- ARSB (arylsulfatase B)
- ATAD2B (ATPase family AAA domain containing 2B)
- ATP1A1 (ATPase Na+/K+ transporting subunit alpha 1)
- BCAS3 (BCAS3 microtubule associated cell migration factor)
- BOD1 (biorientation of chromosomes in cell division 1)
- BPTF (bromodomain PHD finger transcription factor)
- CCNH (cyclin H)
- CCRL2 (C-C motif chemokine receptor like 2)
- CDC42BPA (CDC42 binding protein kinase alpha)
- CDCP1 (CUB domain containing protein 1)
- CFAP299 (cilia and flagella associated protein 299)
- CGNL1 (cingulin like 1)
- CHD3 (chromodomain helicase DNA binding protein 3)
- COBL (cordon-bleu WH2 repeat protein)
- COG5 (component of oligomeric golgi complex 5)
- COL2A1 (collagen type II alpha 1 chain)
- COL4A3 (collagen type IV alpha 3 chain)
- COL4A4 (collagen type IV alpha 4 chain)
- COTL1 (coactosin like F-actin binding protein 1)
- CPLX4 (complexin 4)
- CRYBA2 (crystallin beta A2)
- CTNND2 (catenin delta 2)
- DCHS2 (dachsous cadherin-related 2)
- DENND1A (DENN domain containing 1A)
- DLG5 (discs large MAGUK scaffold protein 5)
- DNMT3A (DNA methyltransferase 3 alpha)
- DTNB (dystrobrevin beta)
- DYRK1B (dual specificity tyrosine phosphorylation regulated kinase 1B)
- EIF3E (eukaryotic translation initiation factor 3 subunit E)
- ELOVL4 (ELOVL fatty acid elongase 4)
- EOMES (eomesodermin)
- FAM76B (family with sequence similarity 76 member B)
- FAT1 (FAT atypical cadherin 1)
- FBN1 (fibrillin 1)
- FBXO11 (F-box protein 11)
- FOXD1 (forkhead box D1)
- FOXN2 (forkhead box N2)
- FOXO3 (forkhead box O3)
- FYN (FYN proto-oncogene, Src family tyrosine kinase)
- GCNT3 (glucosaminyl (N-acetyl) transferase 3, mucin type)
- GLCCI1 (glucocorticoid induced 1)
- GNB3 (G protein subunit beta 3)
- GSX2 (GS homeobox 2)
- GTF2A2 (general transcription factor IIA subunit 2)
- HOXA1 (homeobox A1)
- IGFBP3 (insulin like growth factor binding protein 3)
- IMMP1L (inner mitochondrial membrane peptidase subunit 1)
- INO80 (INO80 complex ATPase subunit)
- INVS (inversin)
- IRAK1BP1 (interleukin 1 receptor associated kinase 1 binding protein 1)
- KANSL1 (KAT8 regulatory NSL complex subunit 1)
- KCNJ2 (potassium inwardly rectifying channel subfamily J member 2)
- LDLRAD4 (low density lipoprotein receptor class A domain containing 4)
- LEUTX (leucine twenty homeobox)
- LHFPL2 (LHFPL tetraspan subfamily member 2)
- LIMCH1 (LIM and calponin homology domains 1)
- LIN52 (lin-52 DREAM MuvB core complex component)
- LMX1A (LIM homeobox transcription factor 1 alpha)
- LRCH4 (leucine rich repeats and calponin homology domain containing 4)
- LRIT2 (leucine rich repeat, Ig-like and transmembrane domains 2)
- LRP11 (LDL receptor related protein 11)
- LRP2 (LDL receptor related protein 2)
- LTF (lactotransferrin)
- MAB21L3 (mab-21 like 3)
- MAF (MAF bZIP transcription factor)
- MEAK7 (MTOR associated protein MEAK7)
- MEI4 (meiotic double-stranded break formation protein 4)
- METRNL (meteorin like, glial cell differentiation regulator)
- MEX3B (mex-3 RNA binding family member B)
- MPP7 (MAGUK p55 scaffold protein 7)
- MREG (melanoregulin)
- MTAP (methylthioadenosine phosphorylase)
- MTMR3 (myotubularin related protein 3)
- MYEOV (myeloma overexpressed)
- MYO9A (myosin IXA)
- NAV2 (neuron navigator 2)
- NCAM1 (neural cell adhesion molecule 1)
- NDUFAF6 (NADH:ubiquinone oxidoreductase complex assembly factor 6)
- NEDD9 (neural precursor cell expressed, developmentally down-regulated 9)
- NINL (ninein like)
- NR2E3 (nuclear receptor subfamily 2 group E member 3)
- NRARP (NOTCH regulated ankyrin repeat protein)
- NSF (N-ethylmaleimide sensitive factor, vesicle fusing ATPase)
- NUMB (NUMB endocytic adaptor protein)
- OCA2 (OCA2 melanosomal transmembrane protein)
- PCBP3 (poly(rC) binding protein 3)
- PDGFRA (platelet derived growth factor receptor alpha)
- PITPNM2 (phosphatidylinositol transfer protein membrane associated 2)
- PKD2L1 (polycystin 2 like 1, transient receptor potential cation channel)
- PLEKHA7 (pleckstrin homology domain containing A7)
- POLR2F (RNA polymerase II, I and III subunit F)
- PRRX1 (paired related homeobox 1)
- PTCH1 (patched 1)
- RAD51B (RAD51 paralog B)
- RARB (retinoic acid receptor beta)
- RASA1 (RAS p21 protein activator 1)
- RAX (retina and anterior neural fold homeobox)
- RAX2 (retina and anterior neural fold homeobox 2)
- RBMS3 (RNA binding motif single stranded interacting protein 3)
- RBP3 (retinol binding protein 3)
- RDH5 (retinol dehydrogenase 5)
- RHPN2 (rhophilin Rho GTPase binding protein 2)
- ROBO3 (roundabout guidance receptor 3)
- RORB (RAR related orphan receptor B)
- RSPO2 (R-spondin 2)
- RXRG (retinoid X receptor gamma)
- SCD (stearoyl-CoA desaturase)
- SENP1 (SUMO specific peptidase 1)
- SFRP2 (secreted frizzled related protein 2)
- SHH (sonic hedgehog signaling molecule)
- SKAP2 (src kinase associated phosphoprotein 2)
- SLC16A1 (solute carrier family 16 member 1)
- SLC4A7 (solute carrier family 4 member 7)
- SLC6A20 (solute carrier family 6 member 20)
- SLCO4A1 (solute carrier organic anion transporter family member 4A1)
- SNAP91 (synaptosome associated protein 91)
- SORL1 (sortilin related receptor 1)
- STAT2 (signal transducer and activator of transcription 2)
- STK39 (serine/threonine kinase 39)
- STON1 (stonin 1)
- STON1-GTF2A1L (STON1-GTF2A1L readthrough)
- STOX2 (storkhead box 2)
- TJP2 (tight junction protein 2)
- TLE3 (TLE family member 3, transcriptional corepressor)
- TMEM161B (transmembrane protein 161B)
- TMEM170B (transmembrane protein 170B)
- TNRC6A (trinucleotide repeat containing adaptor 6A)
- TOR4A (torsin family 4 member A)
- TP53INP1 (tumor protein p53 inducible nuclear protein 1)
- TRPM1 (transient receptor potential cation channel subfamily M member 1)
- TSC22D2 (TSC22 domain family member 2)
- TSPAN10 (tetraspanin 10)
- TTK (TTK protein kinase)
- TULP1 (TUB like protein 1)
- TYR (tyrosinase)
- USH1C (USH1 protein network component harmonin)
- WDR72 (WD repeat domain 72)
- WIF1 (Wnt inhibitory factor 1)
- WNT7B (Wnt family member 7B)
- WWOX (WW domain containing oxidoreductase)
- YLPM1 (YLP motif containing 1)
- ZNF488 (zinc finger protein 488)
- ZNF678 (zinc finger protein 678)

Set: MACULAR THICKNESS
